# ITCH

Organism: Homo sapiens
Source: Harmonizome dataset NURSA Protein-Protein Interactions
Set type: interacting protein
Association: protein-protein associations by co-occurrence of proteins in complexes recovered using IP-MS
Measurement: protein complex by immuno-precipitation followed by mass spectrometry

itchy E3 ubiquitin protein ligase. This gene encodes a member of the Nedd4 family of HECT domain E3 ubiquitin ligases. HECT domain E3 ubiquitin ligases transfer ubiquitin from E2 ubiquitin-conjugating enzymes to protein substrates, thus targeting specific proteins for lysosomal degradation. The encoded protein plays a role in multiple cellular processes including erythroid and lymphoid cell differentiation and the regulation of immune responses. Mutations in this gene are a cause of syndromic multisystem autoimmune disease. Alternatively spliced transcript variants encoding multiple isoforms have been observed for this gene. [provided by RefSeq, Mar 2012] (NCBI Entrez Gene Database, 83737)

Genes (1):
UBQLN4

Link: http://www.ncbi.nlm.nih.gov/gene/83737
